# negative regulation of T cell extravasation (GO:2000408)

Organism: Mus musculus
Source: miEAA, GO Annotations indirect mature

microRNAs (2):
- mmu-miR-1967
- mmu-miR-212-5p
